Organism: Schizosaccharomyces pombe
Source: Gene Ontology annotations
Aspect: molecular function
Evidence codes: NAS non-traceable author statement

Genes annotated directly (1):
- fus1 (formin Fus1): enables, NAS

Further genes annotated to more specific terms (6):
- mod21 (gamma tubulin complex GCP5 subunit Mod21)
- gtb1 (gamma-tubulin)
- alp4 (gamma tubulin complex GCP2 subunit Alp4)
- gfh1 (gamma tubulin complex GCP4 subunit Gfh1)
- alp6 (gamma tubulin complex GCP3 subunit Alp6)
- alp16 (gamma tubulin complex GCP6 subunit Alp16)

GO term: molecular template activity
The action of a molecule that provides a shape or a sequence mimicking or complementary to the final product, providing template for copying the original molecule's shape or sequence.
Identifier: GO:0140489
Parent terms: is a molecular_function
Child terms with annotated genes: microtubule nucleator activity (6)
